Organism: Caenorhabditis elegans
Source: WormCat

Genes (49):
ari-1.1, ari-1.2, ari-1.3, ari-1.4, ari-2, C17H11.4, C28G1.10, C32D5.10, C34F6.7, C48D1.1, C55A6.12, cand-1, cdt-2, dcn-1, ebax-1, etc-1, F10G7.10, F56D2.5, herc-1, hrdl-1, mib-1, oxi-1, peli-1, ppm-2, R05G6.4,
rbpl-1, rfp-1, rpm-1, rpms-1, skr-18, T01C3.3, T22C1.1, tag-314, uba-5, ubc-1, ubc-21, ubc-22, ubc-23, ubc-25, ubr-1, ubr-4, ubr-5, wdr-23, wwp-1, Y54E10A.11, Y71H2AM.3, zer-1, ZK1240.1, ZK1240.3

Category: Proteolysis proteasome: E3: other
